# Congenitally Corrected Transposition of the Great Arteries

Organism: Rattus norvegicus
Source: Rat Genome Database disease ontology annotations
Evidence codes: ISO sequence orthology

Genes annotated directly (1):
- Nodal (nodal growth differentiation factor): ISO from ClinVar PMID:19064609

Identifier: DOID:9002116
Synonyms: Congenitally Corrected TGA; Congenitally Corrected TGAs; Congenitally corrected transposition of the great vessels
Parent terms: is a dextro-looped transposition of the great arteries
